Organism: Canis lupus familiaris
Source: Gene Ontology annotations
Aspect: biological process
Evidence codes: IEA electronic annotation

Genes annotated directly (1):
- SKA3 (spindle and kinetochore associated complex subunit 3): involved in, IEA

Further genes annotated to more specific terms (1):
- MAD2L1BP (MAD2L1 binding protein)

GO term: negative regulation of mitotic spindle assembly checkpoint signaling
Any process that stops, prevents, or reduces the frequency, rate or extent of negative regulation of mitotic spindle assembly checkpoint signaling.
Identifier: GO:0140499
Parent terms: is a negative regulation of cell cycle process; is a positive regulation of mitotic metaphase/anaphase transition; is a positive regulation of mitotic sister chromatid segregation; is a negative regulation of spindle checkpoint; is a regulation of mitotic cell cycle spindle assembly checkpoint
Regulates: negatively regulates mitotic spindle assembly checkpoint signaling
Child terms with annotated genes: deactivation of mitotic spindle assembly checkpoint (1)
